# cystadenoma

Organism: Homo sapiens
Source: Alliance of Genome Resources disease annotations
Evidence codes: IEP expression pattern

An adenoma that forms a cyst.

Associated genes (1):
- DAXX (death domain associated protein): marker, IEP PMID:23539629

Identifier: DOID:2634
Synonyms: cystadenomas; cystoma
Parent terms: is a adenoma; is a Cystic, Mucinous, and Serous Neoplasms
